Factor: LEO1 (LEO1 component of Paf1/RNA polymerase II complex) (part 3 of 4)
Species: Homo sapiens
Database: GTRD 20.06
Method: at least one ChIP-seq meta-cluster of the factor in the promoter, -1000 to +100 bp from the transcription start site

Bound genes, continued:
NBN, NBPF1, NBPF12, NCAPD2, NCAPD3, NCAPG, NCAPH2, NCBP2, NCBP2AS2, NCBP3, NCK2, NCKIPSD, NCOA1, NCOA2, NCOA4, NCOA6, NCOA7, NCOR2, NCR3LG1, NDEL1, NDRG1, NDRG2, NDRG4, NDST2, NDST3,
NDUFA10, NDUFA11, NDUFA13, NDUFA2, NDUFA3, NDUFA6-DT, NDUFA7, NDUFAB1, NDUFAF3, NDUFAF6, NDUFAF7, NDUFAF8, NDUFB2-AS1, NDUFB3, NDUFC1, NDUFC2, NDUFC2-KCTD14, NDUFS1, NDUFS3, NDUFS6, NDUFS7, NDUFS8, NDUFV1-DT, NDUFV2, NDUFV2-AS1,
NDUFV3, NEAT1, NECAB3, NECAP1, NECTIN2, NEIL1, NEIL2, NEK10, NEK11, NEK2, NEK2-DT, NEK5, NEK8, NEK9, NELFA, NELFCD, NEMP1, NET1, NEU3, NEURL2, NEURL3, NEURL4, NEUROD4, NEXN, NEXN-AS1,
NF1, NFATC1, NFATC2IP, NFATC2IP-AS1, NFATC3, NFE2L1, NFE2L1-DT, NFE2L2, NFE2L3, NFIA, NFIB, NFIB-AS1, NFIC, NFIL3, NFKB1, NFKB2, NFKBIA, NFKBID, NFKBIL1, NFKBIZ, NFS1, NFX1, NFYA, NFYC, NGRN,
NHERF2, NHSL3, NIBAN2, NID1, NIF3L1, NIFK, NIFK-AS1, NINJ2, NINJ2-AS1, NINL, NIP7, NIPAL1, NIPAL2, NIPBL, NIPSNAP1, NIPSNAP2, NISCH, NIT1, NKIRAS1, NKPD1, NKRF, NKTR, NLGN3, NLK, NLRC5,
NLRP3, NMB, NMBR, NMD3, NME1, NME2, NME3, NME4, NME6, NMT1, NNMT, NNT, NOC2L, NOCT, NOL11, NOL12, NOL3, NOL4L, NOL7, NOL9, NOLC1, NONO, NOP14, NOP16, NOP2,
NOP53, NOP56, NOP58, NOSIP, NOTCH3, NOTUM, NOXA1, NOXO1, NPAS1, NPAS2, NPB, NPC1, NPC1L1, NPDC1, NPEPPS, NPFF, NPLOC4, NPM1, NPM3, NPPB, NPR2, NPRL3, NPW, NQO1, NQO1-AS1,
NR0B2, NR1D2, NR1H2, NR1H3, NR1I3, NR2C1, NR2C2, NR2C2AP, NR2E1, NR2F1, NR2F1-AS1, NR2F2, NR2F6, NR3C1, NR4A1, NR4A2, NR5A2, NR6A1, NRAS, NRAV, NRBP1, NRDC, NREP, NRG4, NRIP1,
NRIP2, NRL, NRN1L, NRP1, NRSN2, NRSN2-AS1, NRXN2, NSD1, NSD2, NSD3, NSG2, NSL1, NSMCE1, NSMCE4A, NSMF, NSRP1, NSUN2, NSUN3, NSUN4, NSUN6, NT5C, NT5C3B, NT5E, NTAN1, NTMT1,
NTRK1, NUAK1, NUB1, NUBP1, NUBP2, NUBPL, NUCKS1, NUCLEOLIN, NUDC, NUDCD1, NUDCD2, NUDT1, NUDT16L1, NUDT17, NUDT22, NUDT4, NUF2, NUMA1, NUMA1-AS1, NUMBL, NUP107, NUP153, NUP188, NUP210L, NUP214,
NUP42, NUP50, NUP50-DT, NUP54, NUP62, NUP85, NUP88, NUP98, NUTF2, NUTM1, NUTM2B-AS1, NVL, NXF1, NYAP1, OARD1, OAT, OAZ1, OAZ2, OBSL1, OCEL1, OCIAD1, OCRL, ODAD1, ODAD3, ODC1,
ODF2, OGA, OGFOD2, OGFOD3, OGG1, OGT, OIP5, OLA1, OLFML3, OLMALINC, ONECUT1, OOEP, OPA3, OPN1SW, OR2B11, OR4K16P, OR7E163P, ORAI2, ORAI3, ORC1, ORC2, ORMDL2, ORMDL3, OSBP2, OSBPL10,
OSBPL5, OSBPL9, OSGEP, OSGEPL1, OSGEPL1-AS1, OSGIN1, OTOP2, OTUD3, OTUD4, OTUD5, OTUD7B, OTX1, OVCA2, OXA1L, OXA1L-DT, OXER1, OXNAD1, OXTR, P2RX2, P2RY11, P3H1, P4HA1, P4HB, P4HTM, PA2G4,
PAAF1, PABPC1, PABPC1L, PABPC4, PABPC4-AS1, PABPN1, PACS1, PACS2, PACSIN2, PACSIN3, PAF1, PAFAH1B1, PAFAH1B3, PAFAH2, PAGR1, PAH, PAICS, PAIP1, PAIP2, PAK1, PAK1IP1, PAK2, PALLD, PALM, PALM3,
PALS1, PAM, PAN2, PAN3, PANK1, PANK1-AS1, PANK2, PANK3, PANK4, PANO1, PANX1, PAPLN, PAPOLA, PAQR4, PAQR6, PAQR9, PAQR9-AS1, PARD6G-AS1, PARG, PARM1, PARP1, PARP10, PARP3, PARP6, PARP8,
PARP9, PARVB, PATL1, PATL2, PATZ1, PAWR, PAWRP1, PAX8, PAXIP1, PAXIP1-DT, PBX1, PBX2, PBX3, PBXIP1, PC, PCAT7, PCBD2, PCBP1, PCBP1-AS1, PCBP2, PCBP2-OT1, PCBP4, PCDHGA2, PCDHGA7, PCED1B,
PCF11, PCGF1, PCGF3, PCGF5, PCHILR, PCID2, PCIF1, PCK2, PCM1, PCMTD1, PCNP, PCNX3, PCNX4, PCNX4-DT, PCOLCE, PCP2, PCSK6, PCSK6-AS1, PCSK7, PCYT2, PDAP1, PDCD10, PDCD2, PDCD5, PDCD6IP,
PDCD6IPP2, PDCL, PDCL3, PDE1B, PDE2A, PDE2A-AS1, PDE4B, PDE4C, PDE4D, PDE4D-AS1, PDE4DIPP6, PDE7A, PDE7B-AS1, PDE8A, PDGFB, PDGFRA, PDGFRB, PDGFRL, PDIA2, PDIA3, PDIA5, PDIA6, PDIK1L, PDLIM2, PDLIM7,
PDP1, PDPK1, PDS5A, PDS5B, PDXK, PDYN-AS1, PDZD7, PDZD8, PDZD9, PEA15-AS1, PEAK3, PEAR1, PECAM1, PEG10, PELI3, PELO-AS1, PEPD, PER1, PER3, PEX10, PEX11B, PEX12, PEX16, PEX19, PEX2,
PEX26, PEX39, PFAS, PFDN2, PFDN5, PFDN6, PFKFB3, PFKFB3-AS1, PFKL, PFKM, PFKP, PFN1, PFN2, PGAM1, PGAM2, PGAM5, PGAP2, PGAP3, PGBD4, PGF, PGK1, PGLYRP1, PGM3, PHACTR1, PHACTR2,
PHAF1, PHAX, PHB2, PHC2, PHF1, PHF10, PHF11, PHF12, PHF14, PHF19, PHF2, PHF23, PHF24, PHF3, PHIP, PHKG1, PHKG2, PHLDA1, PHLDA1-AS1, PHLDB1, PHLDB2, PHOX2A, PHPT1, PHRF1, PHTF1,
PHTF2, PHYHIPL, PHYKPL, PI4KA, PI4KB, PIAS1, PIAS3, PIBF1, PICALM, PIDD1, PIERCE1, PIEZO1, PIGB, PIGBOS1, PIGG, PIGO, PIGO-AS1, PIGP, PIGQ, PIGV, PIGW, PIGZ, PIH1D1, PIK3CD, PIK3R1,
PIK3R2, PILRA, PILRB, PIN1, PIN1-DT, PIP4K2B, PIP4P1, PIP5K1A, PIP5KL1, PIPOX, PISD, PITHD1, PITPNA-AS1, PITPNB, PITPNM1, PITRM1, PITX1, PITX1-AS1, PJA2, PJVK, PKD1, PKD1-AS1, PKD1P3, PKDCC, PKM,
PKMYT1, PKN3, PKP4, PLA2G12A, PLA2G4F, PLA2G6, PLAA, PLAC8, PLAC9, PLAUR, PLCB3, PLCD1, PLCD3, PLCD4, PLCG1, PLCG1-AS1, PLCXD1, PLD1, PLD4, PLEC, PLEK2, PLEKHA1, PLEKHA5, PLEKHA8, PLEKHB1,
PLEKHG2, PLEKHG4, PLEKHG5, PLEKHG6, PLEKHJ1, PLEKHM1, PLEKHO1, PLIN2, PLK1, PLK2, PLK3, PLK4, PLOD1, PLOD2, PLOD3, PLPP5, PLPPR3, PLRG1, PLS3, PLSCR3, PLXNA1, PLXNB1, PLXNB2, PLXND1, PM20D2,
PMEL, PMF1, PMF1-BGLAP, PML, PMM1, PMP22, PMPCA, PMS2, PMS2P1, PMS2P3, PMS2P4, PMS2P7, PNCK, PNISR, PNKP, PNMA1, PNMT, PNO1, PNP, PNPLA2, PNPLA6, PNPLA7, PNPT1, PNRC1, PNRC1-DT,
PNRC2, POC5, PODNL1, PODXL, POFUT1, POFUT4, POGK, POGLUT3, POLA2, POLB, POLD1, POLD3, POLD4, POLDIP3, POLE, POLG, POLG-DT, POLG2, POLN, POLR2C, POLR2E, POLR2H, POLR2J3-UPK3BL2, POLR2L, POLR2M,
POLR3B, POLR3E, POLR3F, POLR3G, POLRMT, POM121, POM121C, POMT1, POMT2, POMZP3, PON2, POP4, POP5, POP7, POR, POU2F1, POU2F2, PPA2, PPAN, PPARD, PPARG, PPCDC, PPCS, PPFIA1, PPFIA3,
PPFIA4, PPHLN1, PPIA, PPIB, PPIE, PPIEL, PPIG, PPIH, PPIL2, PPIL3, PPIL6, PPL, PPM1A, PPM1F, PPM1M, PPM1N, PPOX, PPP1CA, PPP1CC, PPP1R10, PPP1R13L, PPP1R14B, PPP1R14B-AS1, PPP1R15A, PPP1R18,
PPP1R27, PPP1R35, PPP1R35-AS1, PPP1R37, PPP1R3B, PPP1R3E, PPP2CA, PPP2R1A, PPP2R1B, PPP2R2A, PPP2R3B, PPP2R5C, PPP3CA, PPP3CA-DT, PPP3CB-AS1, PPP3CC, PPP3R1, PPP4C, PPP4R1, PPP4R2, PPP4R3A, PPP4R3B, PPP4R3B-DT, PPP5C, PPP5D1P,
PPP6C, PPP6R1, PPP6R2, PPP6R3, PPRC1, PPT1, PPT2, PPT2-EGFL8, PPWD1, PQBP1, PRADC1, PRAF2, PRAM1, PRC1, PRCC, PRCD, PRDM1, PRDM10, PRDM10-DT, PRDM11, PRDM15, PRDM16, PRDX5, PREB, PRELID1,
PRELID3A, PREX1, PRIM1, PRIM2, PRIMPOL, PRKACA, PRKAG1, PRKAG3, PRKAR1A, PRKAR1B, PRKCG, PRKCSH, PRKD2, PRKD3, PRKD3-DT, PRKDC, PRKG1-AS1, PRKRA, PRKRIP1, PRLR, PRMT1, PRMT2IP, PRMT3, PRMT5, PRMT5-DT,
PRO1804, PROCA1, PROM1, PRORSD1P, PROS1, PROSER1, PROSER2-AS1, PROSER3, PROX1, PROX1-AS1, PRP4K, PRPF3, PRPF31, PRPF38A, PRPF40A, PRPF40B, PRPH2, PRPSAP1, PRR11, PRR12, PRR19, PRR22, PRR25, PRR3, PRR4,
PRR5, PRR7, PRRC2A, PRRC2B, PRRT1, PRRT2, PRRT3-AS1, PRSS53, PRTFDC1, PRXL2B, PSAT1, PSD, PSD4, PSEN1, PSENEN, PSIP1, PSMA1, PSMA3, PSMA3-AS1, PSMA4, PSMA5, PSMA7, PSMB10, PSMB3, PSMB4,
PSMB5, PSMB8, PSMC2, PSMC3IP, PSMC4, PSMC5, PSMD11, PSMD13, PSMD14, PSMD14-DT, PSMD2, PSMD4, PSMD6, PSMD6-AS2, PSMD7, PSMD7-DT, PSMD9, PSME2, PSME3, PSME3IP1, PSME4, PSMG1, PSMG3, PSMG3-AS1, PSPC1,
PSPH, PSPN, PSTK, PSTPIP1, PSTPIP2, PTBP1, PTBP3, PTCH1, PTCH2, PTEN, PTGER1, PTGER4, PTGES3, PTGES3L, PTGES3L-AARSD1, PTGR1, PTK2, PTK2B, PTK6, PTK7, PTMA, PTMS, PTOV1, PTOV1-AS1, PTP4A1,
PTP4A2, PTPA, PTPDC1, PTPN11, PTPN12, PTPN2, PTPN21, PTPN23, PTPN7, PTPRA, PTPRM, PTPRN, PTPRU, PTRH2, PTRHD1, PTTG1IP, PUF60, PUM1, PUM2, PURA, PUSL1, PVT1, PXN, PXN-AS1, PYCARD,
PYCARD-AS1, PYCR1, PYCR2, PYGB, PYGM, PYGO2, PYM1, PYROXD1, PYROXD2, QKI, QNG1, QPCTL, QRFP, QRICH1, QRICH2, QSER1, QTGAL, R3HCC1, R3HDM2-DT, R3HDML-AS1, RAB10, RAB11A, RAB11FIP3, RAB11FIP5, RAB15,
RAB1B, RAB24, RAB26, RAB27A, RAB2A, RAB30, RAB30-DT, RAB33B, RAB33B-AS1, RAB37, RAB3GAP2, RAB3IL1, RAB3IP, RAB3IP-DT, RAB40C, RAB5A, RAB5IF, RAB8A, RABGAP1, RABGEF1, RABGGTB, RABIF, RABL6, RAC3, RACK1,
RAD21, RAD21-AS1, RAD23A, RAD23B, RAD50, RAD51, RAD51D, RAD52, RAD54B, RAD54L, RAD9A, RAD9B, RAF1, RAG1, RAI1, RALA, RALBP1, RALGDS, RALY, RAN, RANBP1, RANBP3, RANBP9, RANGAP1, RANGRF,
RAP1GAP, RAP1GDS1, RAP2C-AS1, RAPGEF1, RAPGEF2, RAPGEF6, RAPGEFL1, RARA, RARRES2, RARS2, RASD1, RASL10B, RASL11A, RASL11B, RASSF1, RASSF1-AS1, RASSF4, RASSF5, RASSF7, RAVER1, RBAK, RBAK-RBAKDN, RBAKDN, RBBP4, RBBP6,
RBBP7, RBBP8, RBCK1, RBIS, RBL2, RBM10, RBM12B, RBM12B-AS1, RBM12B-DT, RBM14, RBM14-RBM4, RBM15, RBM15-AS1, RBM15B, RBM17, RBM18, RBM19, RBM22, RBM23, RBM25, RBM26, RBM26-AS1, RBM28, RBM3, RBM33,
RBM34, RBM39, RBM4, RBM42, RBM45, RBM4B, RBM5, RBM6, RBM8A, RBMS1, RBMX, RBP5, RBPMS, RBPMS-AS1, RC3H1-DT, RCAN1, RCC1, RCC2, RCCD1, RCE1, RCHY1, RCN1, RCN3, RCOR1, RCOR2,
RCOR3, RDH13, RDH5, REC8, RECQL, RECQL4, RECQL5, REEP2, REEP4, REEP5, RELA, RELL2, RELT, RER1, RERE, RESF1, REST, RETREG2, REV1, REV3L, REX1BD, REXO1, REXO2, RFC2, RFC4,
RFC5, RFFL, RFWD3, RFX1, RFX3, RFX5, RFX5-AS1, RGL1, RGL2, RGMB-AS1, RGS14, RGS3, RGS5, RHBDD3, RHBDF1, RHBDL1, RHEB, RHOA, RHOB, RHOBTB1, RHOBTB2-AS1, RHOC, RHOF, RIBC1, RIC8A,
RIC8B, RICTOR, RIF1, RILP, RILPL1, RIMKLA, RIMOC1, RIN1, RING1, RIOK3, RIOX2, RIPOR1, RIPOR3, RIPOR3-AS1, RIPPLY2, RIT1, RMC1, RMDN1, RMDN3, RMI1, RMRP, RN7SKP160, RN7SKP254, RN7SKP266, RN7SKP64,
RN7SKP80, RN7SL1, RN7SL146P, RN7SL15P, RN7SL160P, RN7SL172P, RN7SL182P, RN7SL274P, RN7SL326P, RN7SL336P, RN7SL368P, RN7SL381P, RN7SL382P, RN7SL395P, RN7SL444P, RN7SL460P, RN7SL472P, RN7SL473P, RN7SL521P, RN7SL525P, RN7SL600P, RN7SL608P, RN7SL636P, RN7SL644P, RN7SL657P,
RN7SL672P, RN7SL685P, RN7SL732P, RN7SL76P, RN7SL832P, RNA5S12, RNA5S13, RNA5S17, RNA5SP115, RNA5SP146, RNA5SP155, RNA5SP18, RNA5SP195, RNA5SP283, RNA5SP319, RNA5SP379, RNA5SP393, RNA5SP440, RNA5SP60, RNA5SP67, RNASEH2B, RNASEH2C, RNASEK, RNASEK-C17orf49, RNASET2,
RND3, RNF10, RNF111, RNF123, RNF139, RNF139-DT, RNF141, RNF14P3, RNF151, RNF157-AS1, RNF167, RNF170, RNF181, RNF19A, RNF2, RNF213, RNF215, RNF220, RNF225, RNF31, RNF32, RNF32-DT, RNF38, RNF40, RNF44,
RNF6, RNF7, RNH1, RNMT, RNPEP, RNPEPL1, RNPS1, RNU1-38P, RNU11, RNU2-37P, RNU4-2, RNU4-31P, RNU4-89P, RNU6-1, RNU6-1016P, RNU6-1188P, RNU6-1238P, RNU6-1240P, RNU6-1251P, RNU6-1266P, RNU6-1309P, RNU6-155P, RNU6-190P, RNU6-2, RNU6-212P,
RNU6-253P, RNU6-26P, RNU6-31P, RNU6-341P, RNU6-395P, RNU6-505P, RNU6-513P, RNU6-519P, RNU6-531P, RNU6-588P, RNU6-7, RNU6-731P, RNU6-759P, RNU6-780P, RNU6-8, RNU6-826P, RNU6-878P, RNU6-881P, RNU6-885P, RNU6-9, RNU6-900P, RNU6ATAC, RNU6ATAC18P, RNU6ATAC32P, RNU7-1,
RNU7-113P, RNU7-134P, RNU7-140P, RNU7-27P, RNVU1-14, RNVU1-19, RNVU1-27, RNVU1-3, RNVU1-4, RNVU1-6, RNY4P7, RO60, ROCK2, ROGDI, ROM1, ROPN1L, RPA3, RPAIN, RPL10, RPL10A, RPL10P12, RPL11, RPL12, RPL13, RPL13A,
RPL13P5, RPL14, RPL15, RPL15P4, RPL17, RPL17-C18orf32, RPL18, RPL18A, RPL19, RPL21, RPL21P43, RPL21P65, RPL21P81, RPL22, RPL22L1, RPL23, RPL23A, RPL23AP43, RPL23AP79, RPL23P4, RPL24, RPL26, RPL26L1, RPL26L1-AS1, RPL26P9,
RPL27, RPL27A, RPL27AP2, RPL28, RPL29, RPL3, RPL30, RPL31, RPL32, RPL34, RPL34-DT, RPL34P20, RPL34P21, RPL34P5, RPL35A, RPL36, RPL36A, RPL36AP27, RPL37, RPL37A, RPL37A-DT, RPL39, RPL3L, RPL4, RPL41,
RPL5, RPL5P23, RPL6, RPL7, RPL7A, RPL7L1, RPL8, RPL9, RPLP0, RPLP1, RPLP2, RPN1, RPP38, RPP38-DT, RPRD1B, RPRD2, RPS10, RPS11, RPS12, RPS13, RPS14, RPS15, RPS15A, RPS15AP11, RPS15AP24,
RPS16, RPS17, RPS18, RPS19, RPS2, RPS20, RPS21, RPS21-DT, RPS23, RPS24, RPS25, RPS27, RPS27A, RPS27L, RPS29, RPS2P32, RPS2P49, RPS3, RPS3A, RPS3AP11, RPS4X, RPS5, RPS6, RPS6KA1, RPS6KA3,
RPS6KB1, RPS7, RPS8, RPS9, RPSA, RPSAP46, RPTOR, RPUSD1, RPUSD3, RRAGC-DT, RRAS, RREB1, RRM1, RRM2, RRM2P2, RRP12, RRP36, RRP7BP, RRP9, RSAD1, RSBN1L, RSKR, RSL1D1, RSL24D1, RSPRY1,
RSRC1, RSRC2, RSRP1, RTEL1, RTEL1-TNFRSF6B, RTKN, RTL10, RTN2, RTN4, RTN4R, RUBCN, RUFY1, RUFY1-AS1, RUFY2, RUFY3, RUNDC3A, RUSC1, RUSC1-AS1, RUSC2, RUVBL1, RUVBL1-AS1, RUVBL2, RWDD2A, RXFP4, RXRB,
RXYLT1, S100A10, S100A11, S100A2, S100A4, SACK1E, SACK1H, SACM1L, SAE1, SAFB2, SALL2, SALL4, SAMD11, SAMD14, SAMD4B, SANBR, SAP130, SAP18, SAP25, SAP30BP, SAR1B, SARAF, SARDH, SARM1, SARNP,
SARS2, SART1, SAT1, SAT1-DT, SATB1, SATB2, SATB2-AS1, SAXO3, SAXO6, SBDS, SBF1, SBF2-AS1, SBNO1, SBNO1-AS1, SCAANT1, SCAF1, SCAF11, SCAF8, SCAI, SCAMP1, SCAMP2, SCAMP3, SCAMP4, SCAND1, SCAP,
SCARNA16, SCARNA18B, SCARNA2, SCARNA3, SCARNA5, SCARNA7, SCD, SCDAL, SCFD1, SCG3, SCG5, SCLY, SCMH1, SCMH1-DT, SCN1B, SCNN1A, SCNN1G, SCO2, SCRIB, SCRT1, SCT, SCTR, SCTR-AS1, SCUBE3, SCX,
SCYL1, SDAD1P1, SDC1, SDCBP2, SDCBP2-AS1, SDF2L1, SDF4, SDHAF2, SDHAP1, SDHAP2, SDHAP3, SDHAP4, SDHC, SDHD, SDK2, SDR39U1, SEBOX, SEC11A, SEC13, SEC14L1, SEC14L2, SEC16A, SEC22C, SEC23A, SEC23A-AS1,
SEC23B, SEC24B-AS1, SEC24C, SEC24D, SEC31A, SEC31B, SEC61A1, SEC61B, SEC61G, SEC62, SEC63, SECISBP2, SECTM1, SEH1L, SEL1L3, SELENOH, SELENOI, SELENOM, SELENOO, SELENOS, SEMA3B, SEMA3D, SEMA4A, SEMA4B, SEMA4C,
SEMA4G, SENP1, SENP3, SENP6, SEPHS1, SEPSECS, SEPTIN10, SEPTIN2, SEPTIN5, SEPTIN7, SEPTIN7-DT, SEPTIN9, SERBP1, SERF2, SERHL2, SERINC4, SERINC5, SERPINB1, SERPINB6, SERPINF1, SERPINH1, SERPINI1, SERTAD2, SERTAD3, SERTAD3-AS1,
SESTD1, SET, SETBP1, SETBP1-DT, SETD1A, SETD1B, SETD5, SETD6, SETD9, SETDB1, SETMAR, SEZ6, SF1, SF3A1, SF3A2, SF3A3, SF3B1, SF3B2, SF3B3, SF3B4, SF3B6, SFI1, SFMBT1, SFPQ, SFSWAP,
SFT2D3, SFXN3, SFXN4, SFXN5, SGCE, SGF29, SGK1, SGMS1, SGSM3, SH2B1, SH2B2, SH2B3, SH2D5, SH2D6, SH3BGRL3, SH3BP1, SH3BP2, SH3BP5-AS1, SH3BP5L, SH3GLB2, SH3RF2, SH3TC1, SHANK2, SHARPIN, SHC1,
SHC4, SHCBP1, SHH, SHISA4, SHISA5, SHKBP1, SHLD2, SHMT2, SHOC2, SIAH1, SIAH2, SIDT2, SIGIRR, SIGLECL1, SIK2, SIK3, SIL1, SIMC1, SIN3A, SIN3B, SINHCAF, SIPA1, SIPA1L1, SIPA1L3, SIRT1,
SIRT3, SIRT7, SIVA1, SIX5, SKA3, SKAP2, SKI, SKIDA1, SKIL, SLAMF9, SLC12A4, SLC12A9, SLC13A5, SLC14A2, SLC15A3, SLC15A4, SLC16A1, SLC16A3, SLC16A4, SLC16A5, SLC16A6, SLC16A7, SLC17A9, SLC18B1, SLC1A4,
SLC1A5, SLC20A1, SLC20A2, SLC22A14, SLC22A2, SLC22A20P, SLC22A4, SLC22A5, SLC23A1, SLC24A1, SLC25A1, SLC25A10, SLC25A11, SLC25A12, SLC25A14, SLC25A15, SLC25A17, SLC25A1P5, SLC25A22, SLC25A28, SLC25A29, SLC25A3, SLC25A36, SLC25A37, SLC25A40,
SLC25A42, SLC25A44, SLC25A5, SLC25A5-AS1, SLC25A51, SLC25A6, SLC26A1, SLC26A10P, SLC26A2, SLC27A3, SLC27A4, SLC27A5, SLC29A2, SLC2A1, SLC2A11, SLC2A4, SLC2A4RG, SLC2A8, SLC2A9, SLC30A3, SLC30A5, SLC30A6, SLC30A6-DT, SLC30A7, SLC33A1,
SLC33A2, SLC35A2, SLC35A5, SLC35B1, SLC35B2, SLC35D1, SLC35D2, SLC35D3, SLC35E1, SLC35E2B, SLC35E3, SLC35F5, SLC35G5, SLC35H1, SLC36A4, SLC37A3, SLC37A4, SLC38A1, SLC38A10, SLC38A2, SLC38A2-AS1, SLC38A4-AS1, SLC38A6, SLC39A1, SLC39A10,
SLC39A11, SLC39A13, SLC39A14, SLC39A3, SLC39A5, SLC39A7, SLC39A9, SLC3A2, SLC43A1, SLC43A2, SLC45A2, SLC45A3, SLC45A4, SLC45A4-AS1, SLC4A2, SLC50A1, SLC51A, SLC5A2, SLC5A6, SLC60A1, SLC60A2, SLC60A2-DT, SLC66A3, SLC67A2, SLC6A20,
SLC6A4, SLC6A8, SLC6A9, SLC71A1, SLC75A1, SLC7A10, SLC7A2, SLC7A5, SLC7A5-AS1, SLC7A6, SLC7A7, SLC8B1, SLC9A1, SLC9A3-OT1, SLC9B1, SLC9B2, SLCO2B1, SLF2, SLFNL1, SLFNL1-AS1, SLIRP, SLIRP-OT1, SLTM, SLX4IP, SMAD2,
SMAD3, SMAD4, SMAD5, SMAD6, SMAD7, SMAP2, SMARCA1, SMARCA4, SMARCAD1, SMARCAD1-DT, SMARCAL1, SMARCB1, SMARCC1, SMARCC2, SMARCD2, SMARCD3, SMBD1P, SMC1A, SMC3, SMC4, SMC5, SMC6, SMCHD1, SMDT1, SMG1,
SMG1P1, SMG1P3, SMG1P5, SMG5, SMG6, SMG7, SMG7-AS1, SMG9, SMIM10L1, SMIM14, SMIM14-DT, SMIM15, SMIM19, SMIM2-AS1, SMIM20, SMIM22, SMIM26, SMIM29, SMIM29-AS1, SMIM33, SMIM47, SMIM7, SMNDC1, SMO, SMOX,
SMPD2, SMPD3, SMPD4, SMTN, SMURF2, SMYD2, SNAI1, SNAI3-AS1, SNAP25-AS1, SNAP29, SNAP47, SNAPC4, SNAPC5, SNCG, SND1, SNF8, SNHG1, SNHG11, SNHG12, SNHG16, SNHG17, SNHG19, SNHG20, SNHG25, SNHG26,
SNHG29, SNHG3, SNHG32, SNHG5, SNHG7, SNHG8, SNORA1, SNORA10, SNORA13, SNORA14B, SNORA15, SNORA16A, SNORA16B, SNORA17A, SNORA17B, SNORA18, SNORA20, SNORA21, SNORA21B, SNORA22, SNORA22B, SNORA24, SNORA25, SNORA26, SNORA27,
SNORA28, SNORA29, SNORA31B, SNORA32, SNORA38, SNORA3A, SNORA3B, SNORA4, SNORA40, SNORA41, SNORA44, SNORA48, SNORA50C, SNORA51, SNORA52, SNORA53, SNORA55, SNORA57, SNORA5B, SNORA5C, SNORA6, SNORA61, SNORA62, SNORA63, SNORA63B,
SNORA64, SNORA65, SNORA66, SNORA67, SNORA68, SNORA70, SNORA70D, SNORA70G, SNORA71A, SNORA71C, SNORA71E, SNORA72, SNORA73A, SNORA73B, SNORA74A, SNORA74D, SNORA75, SNORA77B, SNORA78, SNORA7A, SNORA8, SNORA80B, SNORA80D, SNORA80E, SNORA81,
SNORA9, SNORC, SNORD10, SNORD100, SNORD101, SNORD102, SNORD104, SNORD105B, SNORD11, SNORD110, SNORD117, SNORD118, SNORD11B, SNORD12, SNORD12B, SNORD12C, SNORD14A, SNORD14B, SNORD14C, SNORD14D, SNORD15A, SNORD15B, SNORD16, SNORD17, SNORD18A,
SNORD18B, SNORD18C, SNORD19, SNORD1B, SNORD1C, SNORD2, SNORD20, SNORD21, SNORD22, SNORD23, SNORD24, SNORD25, SNORD26, SNORD27, SNORD28, SNORD30, SNORD32A, SNORD33, SNORD34, SNORD35A, SNORD35B, SNORD36A, SNORD36B, SNORD36C, SNORD37,
SNORD38A, SNORD38B, SNORD41, SNORD42A, SNORD42B, SNORD43, SNORD45A, SNORD45B, SNORD45C, SNORD46, SNORD48, SNORD49A, SNORD4A, SNORD4B, SNORD5, SNORD50B, SNORD51, SNORD52, SNORD53, SNORD53B, SNORD54, SNORD55, SNORD56, SNORD57, SNORD58A,
SNORD58B, SNORD59A, SNORD6, SNORD60, SNORD65, SNORD66, SNORD69, SNORD70, SNORD70B, SNORD72, SNORD73A, SNORD8, SNORD82, SNORD83A, SNORD83B, SNORD86, SNORD88A, SNORD88B, SNORD88C, SNORD93, SNORD94, SNORD95, SNORD96A, SNORD99, snoZ196,
SNRNP200, SNRNP35, SNRNP40, SNRNP70, SNRPA, SNRPA1, SNRPA1-DT, SNRPB, SNRPD1, SNRPD2, SNRPD3, SNRPE, SNRPF-DT, SNRPG, SNTB1, SNU13, SNUPN, SNX14, SNX17, SNX18, SNX21, SNX22, SNX5, SNX6, SOCS1,
SOCS3, SOD2, SON, SORBS3, SORT1, SOS1, SOWAHD, SOX12, SOX15, SOX2-OT, SOX5, SOX6, SOX9-AS1, SP1, SP3, SP4, SP8, SPACA4, SPACA6, SPAG1, SPAG17, SPAG4, SPAG5, SPAG7, SPAG8,
SPATA1, SPATA20, SPATA21, SPATA31G1, SPATA6L, SPATC1L, SPATS2, SPATS2L, SPCS3, SPCS3-AS1, SPDYA, SPDYC, SPEF1, SPEF2, SPEN, SPESP1, SPG11, SPHK1, SPHK2, SPIB, SPIDR, SPIN1, SPINT2, SPIRE2, SPMIP1,
SPMIP4, SPN, SPNS1, SPNS2, SPOCD1, SPON2, SPOUT1, SPPL2A, SPRED1, SPRED3, SPRY1, SPRY2, SPRY4, SPSB3, SPTAN1, SPTBN1, SPTBN2, SPTBN5, SPTSSB, SQLE, SQSTM1, SRA1, SRC, SRCAP, SRCAP-AS1,
SRCIN1, SREBF1, SREBF2, SREK1, SRGAP1, SRGAP2-AS1, SRGAP2B, SRGAP3, SRI, SRM, SRP14, SRP14-DT, SRP54, SRP68, SRP72, SRP9, SRPK1, SRPK2, SRPRA, SRPRB, SRRD, SRRM1, SRRM2, SRRM2-AS1, SRRM3,
SRRT, SRSF1, SRSF10, SRSF11, SRSF2, SRSF3, SRSF5, SRSF7, SRSF9, SS18, SS18L1, SS18L2, SSB, SSBP2, SSBP3, SSBP3P5, SSBP4, SSC5D, SSH2, SSH3, SSPOP, SSR1, SSR2, SSR3, SSR4,
SSR4P1, SSRP1, SSTR5-AS1, SSU72, SSU72-AS1, SSX2IP, ST13, ST20, ST20-MTHFS, ST3GAL1, ST3GAL2, ST3GAL3, ST3GAL6, ST6GALNAC6, ST6GALNAC6-1, ST7-OT4, ST7L, STAG1, STAG1-DT, STAG3L3, STAG3L5P, STAM, STAM2, STARD10, STARD4,
STARD4-AS1, STARD7, STAT1, STAT2, STAT4-AS1, STAT6, STC2, STEAP1, STEAP2, STIL, STIM2, STIM2-AS1, STIP1, STK10, STK11, STK17A, STK24, STK25, STK32C, STK38, STK40, STKLD1, STMN1, STOML2, STON1,
STPG3, STPG4, STRADA, STRAP, STRN3, STRN4, STT3A, STT3B, STUB1, STUB1-DT, STUM, STX10, STX16, STX16-NPEPL1, STX17, STX1A, STX1B, STX4, STX5, STX5-DT, STXBP2, STXBP4, SUB1, SUCLA2, SUCLA2-AS1,
SUCO, SUGCT, SUGP2, SUGT1, SUGT1-DT, SUGT1P3, SUGT1P4-STRA6LP, SUGT1P4-STRA6LP-CCDC180, SULF2, SULT6B1, SUMF2, SUMO1, SUMO3, SUN1, SUN2, SUOX, SUPT16H, SUPT3H, SUPT4H1, SUPT5H, SUPT6H, SURF1, SURF2, SURF6, SUSD1,
SUSD2, SUV39H1, SUV39H2, SVIP, SVOP, SVOPL, SWI5, SWT1, SYCE1L, SYCE2, SYDE2, SYMPK, SYN3, SYNCRIP, SYNE1, SYNE4, SYNGR2, SYNGR4, SYNJ2, SYNM, SYNRG, SYT17, SYT5, SYTL1, SZRD1,
SZT2, TAB2, TAC4, TACC1, TACC3, TACO1, TADA2A, TADA3, TAF1, TAF10, TAF12, TAF1C, TAF1D, TAF2, TAF4, TAF6, TAF6L, TAFAZZIN, TAGLN2, TALDO1, TAMM41, TANGO2, TANK, TAOK1, TAOK2,
TAOK3, TAP2, TAPBP, TAPBPL, TAPT1, TARBP2, TARDBP, TAS1R3, TASOR, TASOR2, TAT-AS1, TATDN3, TAX1BP1, TAX1BP1-AS1, TAX1BP3, TBC1D14, TBC1D17, TBC1D22A, TBC1D24, TBC1D2B, TBC1D5, TBC1D8, TBC1D9, TBC1D9B, TBCC,
TBCCD1, TBCD, TBCK, TBK1, TBL1XR1, TBL2, TBL3, TBPL1, TBX2, TBXAS1, TCAF1, TCAIM, TCAP, TCEA2, TCEA3, TCERG1, TCF25, TCF3, TCF4, TCF7, TCF7L1, TCF7L2, TCIRG1, TCP1, TCP11L2,
TCP1P2, TCTA, TCTN3, TDP1, TDRD12, TDRD3, TDRD7, TEAD2, TEAD4, TECR, TEDC1, TEDC2, TEDC2-AS1, TEF, TEKTIP1, TELO2, TENT2, TENT4A, TENT4B, TENT5A, TEPSIN, TERB1, TERF2, TES, TEX22,
TEX264, TEX29, TEX30, TEX48, TEX52, TEX54, TF, TFAP4, TFB2M, TFCP2, TFDP1, TFEB, TFG, TFPI, TFRC, TGFB2, TGFBI, TGFBR3, TGFBR3L, TGFBRAP1, TGIF1, TGIF2, TGIF2-RAB5IF, TGOLN2, TH2LCRR,
THADA, THAP1, THAP2, THAP3, THAP6, THAP7, THAP7-AS1, THAP8, THAP9-AS1, THBS1, THBS3-AS1, THBS4, THEM4, THNSL1, THOC1, THOC2, THOC5, THOC6, THRB, THSD1, THTPA, THUMPD1, THUMPD3, THUMPD3-AS1, THYN1,
TIA1, TIAL1, TICAM2, TIGD2, TIGD3, TIGD5, TIGD7, TIGIT, TIMM13, TIMM17A, TIMM17B, TIMM21, TIMM22, TIMM23B, TIMM29, TIMM50, TINF2, TIPE2, TIPRL, TJP1, TJP2, TKFC, TKT, TLCD1, TLCD2,
TLCD3A, TLDC2, TLE1, TLE3, TLE4, TLE5, TLK1, TLK2, TLL2, TLN1, TLN2, TM2D2, TM2D3, TM4SF1, TM4SF1-AS1, TM4SF19-AS1, TM7SF2, TM9SF1, TM9SF3, TM9SF4, TMA16, TMBIM1, TMBIM4, TMBIM6, TMC4,
TMC6, TMC7, TMCC1, TMCC1-DT, TMCC2, TMCO1, TMCO2, TMED1, TMED2, TMED4, TMED5, TMED6, TMED7-TICAM2, TMEM101, TMEM116, TMEM120A, TMEM120B, TMEM123, TMEM123-DT, TMEM129, TMEM132A, TMEM134, TMEM143, TMEM147, TMEM147-AS1,
TMEM14EP, TMEM150A, TMEM161B, TMEM161B-DT, TMEM165, TMEM175, TMEM179, TMEM179B, TMEM18, TMEM18-DT, TMEM183A, TMEM184A, TMEM184B, TMEM187, TMEM190, TMEM191B, TMEM191C, TMEM198B, TMEM200B, TMEM201, TMEM208, TMEM223, TMEM230, TMEM232, TMEM237,
TMEM238, TMEM242, TMEM250, TMEM253, TMEM254, TMEM256, TMEM258, TMEM259, TMEM263, TMEM263-DT, TMEM265, TMEM266, TMEM267, TMEM269, TMEM30A-DT, TMEM35B, TMEM37, TMEM38A, TMEM39A, TMEM41B, TMEM42, TMEM44, TMEM63A, TMEM69, TMEM79,
TMEM82, TMEM86B, TMEM87A, TMEM88, TMEM91, TMEM97, TMEM9B, TMF1, TMOD3, TMPO, TMPO-AS1, TMPOP2, TMPRSS9, TMSB4X, TMUB2, TMX2, TMX2-CTNND1, TNFAIP1, TNFAIP2, TNFRSF10B, TNFRSF10B-AS1, TNFRSF11A, TNFRSF11B, TNFRSF13C, TNFRSF21,
TNFRSF25, TNFRSF4, TNFRSF6B, TNFRSF8, TNFSF14, TNIP1, TNK2, TNNC2, TNNT1, TNNT2, TNPO1, TNPO2, TNPO3, TNRC18, TNRC6C-AS1, TNS2, TNS2-AS1, TNS3, TNS4, TOB1, TOB1-AS1, TOB2, TOE1, TOLLIP, TOLLIP-DT,
TOM1, TOMM20, TOMM20L, TOMM22, TOMM40, TOMM70, TONSL, TOP2A, TOPORS, TOR1AIP1, TOR2A, TOR3A, TOR4A, TP53BP2, TP53I11, TP53I13, TP53I3, TP73, TPBG, TPCN1, TPD52, TPD52L2, TPGS1, TPH2, TPI1,
TPI1P2, TPM1, TPM2, TPM3, TPM3P9, TPM4, TPMT, TPRKB, TPRN, TPSG1, TPT1, TPTE, TRA2B, TRADD, TRAF1, TRAF2, TRAF4, TRAF7, TRAM1, TRAM2, TRAM2-AS1, TRAP1, TRAPPC10, TRAPPC12, TRAPPC14,
TRAPPC2B, TRAPPC3, TRAPPC4, TRAPPC5, TRAPPC6A, TRAPPC6B, TRAPPC8, TRBC1, TRBV29OR9-2, TREML1, TREX1, TRGV1, TRGV7, TRIAP1, TRIB1, TRIB3, TRIM11, TRIM11-AS1, TRIM13, TRIM16, TRIM17, TRIM2, TRIM24, TRIM25, TRIM27,
TRIM28, TRIM29, TRIM3, TRIM34, TRIM35, TRIM37, TRIM39, TRIM4, TRIM41, TRIM46, TRIM5, TRIM50, TRIM52, TRIM65, TRIM69, TRIM71, TRIM73, TRIM8, TRIO, TRIOBP, TRIP12, TRIP6, TRIQK, TRIR, TRIT1,
TRMT11, TRMT112, TRMT2A, TRMT5, TRMT61A, TRMU, TRNP1, TRNT1, TRPC1, TRPM4, TRPT1, TRUB2, TSACC, TSC2, TSC22D1, TSC22D1-AS1, TSC22D2, TSEN15, TSEN34, TSEN54, TSFM, TSGA10, TSLIG1, TSNAXIP1, TSPAN31,
TSPAN4, TSPAN5, TSPEAR-AS1, TSPOAP1, TSPOAP1-AS1, TSPY26P, TSPYL1, TSPYL2, TSR1, TSSC4, TSSK2, TSSK3, TSSK4, TSSK5P, TSSK6, TSTD1, TSTD3, TTC1, TTC14, TTC14-DT, TTC17, TTC19, TTC21A, TTC23-AS1, TTC24,
TTC27, TTC28-AS1, TTC3, TTC32, TTC33, TTC36, TTC38, TTC39A, TTC41P, TTC5, TTC6, TTC7A, TTC9C, TTI1, TTLL3, TTLL6, TTYH1, TTYH2, TTYH3, TUBA1B, TUBA3E, TUBA8, TUBB, TUBB3, TUBB4B,
TUBB4BP2, TUBB8P1, TUBGCP2, TUBGCP3, TUBGCP6, TUFM, TUG1, TULP2, TULP3, TUSC2, TUT1, TWNK, TXLNA, TXN, TXN2, TXNDC11, TXNDC15, TXNDC17, TXNDC5, TXNL1, TXNL4A, TXNL4B, TXNRD1, TXNRD2, TYK2,
TYMP, TYMS, TYRO3, TYSND1, TYW1, TYW3, TYW5, TZMP1, U2AF1L4, U2AF2, U3, U47924.1, U47924.2, U62317.2, U73169.1, UBA1, UBA2, UBA5, UBA52, UBAC2, UBALD1, UBAP1, UBAP1L, UBAP2L, UBB,
UBC, UBE2C, UBE2D2, UBE2D3, UBE2E1, UBE2E3, UBE2FP3, UBE2G1, UBE2G2, UBE2H, UBE2I, UBE2M, UBE2N, UBE2Q1, UBE2R2, UBE2S, UBE2V1, UBE2Z, UBE3A, UBE3C, UBE4B, UBL4A, UBP1, UBQLN1, UBQLN4,
UBR4, UBTF, UBXN1, UBXN11, UBXN2A, UBXN4, UBXN6, UBXN8, UCA1, UCHL1, UCHL1-DT, UCHL3, UCK2, UCKL1, UCN, UCP2, UFC1, UFD1, UFD1-AS1, UFSP1, UGDH, UGDH-AS1, UGP2, UGT3A2, UHMK1,
UHRF1, UHRF2, UIMC1, ULK1, ULK3, UMAD1, UNC119, UNC13D, UNC45A, UNC50, UNC5D, UNC93B1, UNG, UNK, UNKL, UNKL-AS1, UPF1, UPF3A, UPK1A, UPK3B, UQCC3, UQCC6, UQCR11, URAHP, URB1,
URGCP, URGCP-MRPS24, USB1, USE1, USF1, USF2, USH1C, USH1G, USHBP1, USP1, USP11, USP16, USP17L24, USP19, USP21, USP22, USP25, USP3, USP3-AS1, USP34, USP34-DT, USP35, USP36, USP37, USP39,
USP40, USP42, USP46, USP48, USP49, USP5, USP50, USP53, USP6NL-AS1, USP7, USP7-AS1, USP8, USPL1, UTP15, UTP18, UTP20, UTP4, UTS2B, UVSSA, UXT, UXT-AS1, VAC14, VAMP5, VAPA, VARS1,
VARS2, VASH1, VASP, VAV2, VAX2, VCF2, VCL, VCP, VCPKMT, VDAC2, VEGFA, VEGFB, VESTAR, VEZF1, VGF, VHL, VIL1, VILL, VIM, VIM-AS1, VMA12, VMAC, VMP1, VN1R106P, VPS13D,
VPS26C, VPS28, VPS29, VPS35L, VPS36, VPS37A, VPS37B, VPS37C, VPS39, VPS45, VPS4A, VPS51, VPS52, VPS54, VPS9D1, VPS9D1-AS1, VRK3, VSIG10, VSIG10L, VSIG2, VSNL1, VSTM5, VTI1B, VTN, VTRNA1-1,
VWA1, VWA5B2, VWA7, VWA8-AS1, VWCE, WAC, WAPL, WAPL-DT, WARS2, WARS2-AS1, WASH2P, WASH3P, WBP1, WBP2, WBP4, WDFY3, WDR1, WDR13, WDR18, WDR26, WDR27, WDR35, WDR37, WDR38, WDR4,
WDR41, WDR43, WDR45, WDR45B, WDR46, WDR54, WDR55, WDR59, WDR5B, WDR6, WDR62, WDR73, WDR74, WDR81, WDR83, WDR83OS, WDR88, WDR90, WDSUB1, WEE1, WFDC6, WFIKKN1, WHR1, WIPI2, WIZ,
WLS, WNK1, WNK4, WNT4, WNT5B, WRAP53, WSB1, WSB2, WTAP, WWC1, WWC2-AS2, XBP1, XIST, XPA, XPNPEP1, XPNPEP3, XPO1, XPO5, XPO6, XPO7, XRCC3, XRCC5, XRCC6, XRN1, XRN2,
XXYLT1, XYLT2, YAE1, YAE1-DT, YAP1, YAP1-DT, YARS1, YBEY, YBX1, YBX1P7, YBX3, YEATS4, YIF1A, YIPF2, YIPF3, YIPF6, YJEFN3, YJU2B, YME1L1, YPEL3, YPEL3-DT, YPEL4, YRDC, YTHDC1, YTHDF2,
YWHAE, YWHAG, YWHAH, YWHAQ, YWHAZ, YY1, YY1AP1, Y_RNA, Z82214.1, Z93930.2, Z98885.3, Z99572.1, ZACN, ZAR1L, ZBED3, ZBED3-AS1, ZBED4, ZBED5, ZBED5-AS1, ZBED8, ZBTB1, ZBTB11, ZBTB11-AS1, ZBTB12, ZBTB14,
ZBTB17, ZBTB2, ZBTB20, ZBTB22, ZBTB25, ZBTB35, ZBTB37, ZBTB38, ZBTB4, ZBTB48, ZBTB5, ZBTB6, ZBTB7B, ZC2HC1C, ZC3H10, ZC3H11A, ZC3H12A, ZC3H13, ZC3H14, ZC3H18, ZC3H4, ZC3H7A, ZC3HAV1, ZC3HC1, ZCCHC17,
ZCCHC2, ZCCHC8, ZCWPW1, ZDBF2, ZDHHC11, ZDHHC16, ZDHHC5, ZDHHC7, ZDHHC8, ZDHHC8BP, ZFAND1, ZFAND2A, ZFAND2B, ZFAND4, ZFAND5, ZFAS1, ZFC3H1, ZFHX2, ZFP1, ZFP36, ZFP36L1, ZFP36L2, ZFP62, ZFP69, ZFP69B,
ZFP91, ZFP91P1, ZFPM1-AS1, ZFR, ZFTRAF1, ZFX, ZFYVE21, ZGPAT, ZHX2, ZHX3, ZIC1, ZIC4, ZIK1, ZKSCAN1, ZKSCAN2, ZKSCAN5, ZMIZ1, ZMPSTE24, ZMYM2, ZMYM5, ZMYND12, ZMYND8, ZNF10, ZNF12, ZNF121,
ZNF124, ZNF134, ZNF143, ZNF143-AS1, ZNF148, ZNF16, ZNF184, ZNF189, ZNF19, ZNF20, ZNF200, ZNF207, ZNF211, ZNF213, ZNF213-AS1, ZNF217, ZNF219, ZNF22-AS1, ZNF225, ZNF225-AS1, ZNF227, ZNF233, ZNF234, ZNF236, ZNF236-DT,
ZNF24, ZNF248, ZNF252P, ZNF260, ZNF263, ZNF271P, ZNF274, ZNF276, ZNF3, ZNF316, ZNF319, ZNF320, ZNF329, ZNF331, ZNF335, ZNF337-AS1, ZNF33B, ZNF34, ZNF343, ZNF345, ZNF346, ZNF35, ZNF350-AS1, ZNF367, ZNF384,
ZNF385A, ZNF394, ZNF397, ZNF407, ZNF407-AS1, ZNF410, ZNF414, ZNF419, ZNF425, ZNF428, ZNF43, ZNF433, ZNF433-AS1, ZNF441, ZNF444, ZNF445, ZNF446, ZNF45, ZNF460, ZNF460-AS1, ZNF473, ZNF487, ZNF490, ZNF496, ZNF511,
ZNF513, ZNF516, ZNF516-AS1, ZNF518A, ZNF524, ZNF527, ZNF529, ZNF542P, ZNF544, ZNF547, ZNF56P, ZNF573, ZNF575, ZNF577, ZNF580, ZNF581, ZNF582, ZNF582-DT, ZNF584, ZNF586, ZNF587, ZNF587B, ZNF592, ZNF598, ZNF608,
ZNF609, ZNF614, ZNF616, ZNF618, ZNF620, ZNF622, ZNF627, ZNF639, ZNF644, ZNF646, ZNF649, ZNF649-AS1, ZNF653, ZNF654, ZNF655, ZNF660, ZNF668, ZNF670-ZNF695, ZNF671, ZNF672, ZNF674, ZNF682, ZNF684, ZNF687, ZNF687-AS1,
ZNF688, ZNF689, ZNF692, ZNF692-DT, ZNF696, ZNF7, ZNF70, ZNF706, ZNF709, ZNF710, ZNF714, ZNF721, ZNF730, ZNF74, ZNF740, ZNF747, ZNF750, ZNF75A, ZNF761, ZNF764, ZNF765, ZNF766, ZNF768, ZNF77, ZNF775
